Organism: Homo sapiens
Source: ChEA3 tissue library, hematopoietic
Content: genes co-expressed with the factor in samples of this tissue

Co-expressed genes (300):
AC063976.1, HNF1B, MTND4LP25, RP11-1360M22.10, AC007967.3, RP11-640A1.4, OR6F1, FAHD2P1, RP11-468N14.10, RP11-95P2.4, KRT18P32, AC005105.2, CFAP61, AC004840.8, VN1R90P, HSPA8P17, HSPA8P20, RP11-162I7.2, PRAMEF32P, TMIGD1, CTB-14A14.2, RP11-486E2.1, LDB3, PAICSP6, OR51N1P,
RPL31P33, OR4H12P, TRBV26, ZKSCAN8P2, ZSWIM5P1, KRT8P47, LYPLA1P1, BICD1, GUSBP1, PTPRR, TTTY25P, CTD-3051L14.13, BAGE2, RP11-167P22.5, AC139712.2, RP11-304C12.4, NR1H5P, PKD1L3, THADA, MTND4P1, RFX4, CTD-2619J13.1, PCDHB17P, MTND2P29, PLA2G2C,
BOLA3P1, CCT8L2, NEUROD6, RP11-536P16.8, MEMO1P4, RP11-21I4.2, RP1-154J13.3, RP1-215K18.4, RP11-536P16.4, OR51A2, OR2V2, OR4X1, YR211F11.2, RP11-54P19.1, SPRR4, GCNT1P4, IGLVVI-25-1, OR51F5P, NKX1-1, AC002069.6, GAS2L1P1, RAB5CP2, NMNAT1P5, ELSPBP1, OR2H4P,
GAST, CH17-118O6.4, GPR6, RP11-263F14.3, OR52J2P, KLF18, RP11-31H15.2, OR10D1P, RP11-402P6.3, RP11-402P6.4, RPL5P21, FOXN3P1, SS18L2P2, CSAG4, SPMAP2, KLHL38, APCS, OSBPL9P4, UBE2MP1, COX6B1P6, AC004899.3, AC097463.1, DUXAP6, RP11-432M8.14, OR2L3,
ASS1P7, PRAMEF8, RFPL4AP1, CTC-320C6.1, BCL9P1, RP11-1379J22.7, RP11-598O8.1, IL22RA1, MROH2B, CGB3, OR2J2, ELOA3BP, ADAM24P, OR51F4P, FAM187B, RP13-395E19.2, RP11-1H8.6, HSD3BP5, AC004945.1, RP11-521C20.1, SNCB, GPR15LG, AKR1B10P1, RP11-146E13.5, AC024082.3,
RP11-707E21.1, OR6V1, RP11-189G24.2, HAO2, OPN4, ASB9P1, ZNF402P, RP11-462H3.2, ZNF733P, BARHL1, OR2L5, OR7E155P, AC018641.7, SRD5A3P1, RP4-808O4.2, RP1-153P14.3, PPP1R26P4, RP11-959F10.4, ZNF859P, FGF20, RP5-1158E12.2, VN1R68P, AC062016.1, SNX18P1Y, OSBPL9P3,
GREP1, RBMXL3, OR11G2, NPM1P14, MTCO2P6, ARHGAP23P1, ALKBH6, ATOH1, RCN1P1, RP11-719N22.1, UGT2B10, RP11-983G14.5, LA16C-60H5.7, RP11-74D3.2, RP11-49I11.2, RP11-444B24.2, HS6ST1P1, RP11-493G17.4, RP11-497J7.1, TCP10L2, TUBA3E, EXTL2P1, RP11-566K19.11, ALOX15P2, OR13C4,
ZNF285CP, NMNAT1P4, DGAT2L6, DZIP1, IGLV3-26, KNCN, OTOL1, KRT8P11, PRSS54, RCC2P6, SLC25A2, RNASEH1P2, AC104389.32, PPM1AP1, P2RX2, RP11-390F10.3, OR4C45, SMPD4P2, PPP1R1AP2, OR51T1, PABPC5, CTB-50L17.2, TBC1D21, AGGF1P4, OR52B4,
RP11-787D11.1, CTB-60B18.10, VN1R79P, TOGARAM2, TMEM221, CD28, MTAPP1, RP5-837I24.1, SCN10A, CIMIP1, CLDN3, SPATA31D1, SLC13A2, RP11-136C24.3, ZNF385B, OR51G2, AWAT1, RP11-399D15.1, OR9Q2, ZSCAN12P1, CFHR4, TRPM5, PRAMEF12, OR2L2, FEZF1,
AC092578.1, SPATA31A6, OR2L1P, SCGB2A1, AC226119.4, RP11-289A15.1, TEX101, SP3P, FTH1P11, AC013268.3, OR13D2P, OR1M1, RP11-304C16.2, RP11-572M11.2, DNAJB3P, HMGN1P36, RP11-166J5.1, MMP20, RP11-748H22.2, RPL36AP29, UST, OR8G5, OR2T35, TBC1D3JP, RP11-496I2.5,
GCSHP2, ASB5, PCDHB7, AC004386.4, AC000095.9, KCNA10, RNF112, HMGN2P36, ANKRD26P2, RP11-431K24.2, AKAIN1, RP5-875O13.6, RP11-551G24.3, SDR16C5, GRPEL2P3, RP13-177J6.4, DPP9, RP11-674I16.1, OR4V1P, CT476828.21, CT476828.5, DPF3, ZBTB12BP, VN1R20P, FAM90A17,
AC004980.9, CYP2D7, ASAH2, LIN28AP1, PADI6, RP11-129B9.2, KCNB1, FRG2LP, RP11-107P7.6, TRAPPC12, AC016717.1, KRT6C, MUC20P1, RHBDF1P1, IGHV1OR21-1, RP1-203P18.1, AC000367.1, USP17L1, C19orf48P, RP11-255I10.1, OPN5, RP13-39P12.2, UMOD, BIN2P2, DEPDC4

Transcription factor: PROP1 (PROP paired-like homeobox 1)
